Organism: Homo sapiens
Source: Enrichr library Rummagene signatures
Set type: gene sets mined from supplementary tables of open-access papers
Resource: https://rummagene.com/

Labelled up (248):
PMM1, BNIP1, TMEM42, GPC2, R3HDM2, PCK2, RPS18, RBM15, THSD4, DUSP8, DOCK1, RIPOR2, DDR2, GSS, IFT140, HOXA6, PLEKHH2, SLC7A11, RAPGEF4, LSM11, EIF4A2, ZP3, ZGRF1, HAPLN2, PRKAB2,
STC2, ZC3H6, BTG1, MYO15B, TLE2, MVP, NPNT, ZNF670, AKNA, EPHA6, CLYBL, CLK4, GADD45A, TTC39B, LETMD1, CRELD1, SAMD8, CDKN1A, TIPARP, MRC2, FEZ1, RSRC2, SNCAIP, LYSMD1, RPL22L1,
CCDC174, MINDY4, DDIT3, ANO8, CRYL1, MED30, HBP1, CAMK1D, SLC12A4, RFX3, MANBA, MAGED2, DNAJB9, ADAMTS1, RAPGEF3, CHCHD6, CUL7, KLF6, HOXA4, ACSS3, SLC25A27, TSC22D3, GABBR1, SHC2, PTPRM,
CACNB4, PCGF1, PIM1, RHOB, INPP5D, LRP12, CDH12, NR1D2, CLK1, TRPM4, BBC3, FANCE, CREBRF, DUSP10, ID2, NOXA1, DLG4, CCN1, CPNE1, ID3, ACSF2, RASA4B, AGAP2, EIF4EBP1, BTBD8,
NFKBIL1, ICA1, RILPL1, ALDH1L2, MICAL1, TMEM101, SENP7, STON1, ZFP37, GAD1, PPP4R4, STON1-GTF2A1L, ISL2, RFFL, STX8, OSER1, TMEM39A, RPL3, DEF6, CEP57L1, JUND, ID1, BRD2, PGGHG, GYPC,
FRY, HSPG2, TMEM74B, TRMT11, SDHAF4, PTP4A3, TNFRSF12A, LCA5, VLDLR, RNF169, GALNT3, SSH3, NUPR1, ACADVL, GAB2, ADGRG2, ADAMTS2, ADAMTS7, CDKN1B, ASNS, JAG1, SAT1, CDKL2, CCNB1IP1, OLFM2,
SOX4, FAM114A1, ING4, KCNJ4, OXR1, KIF1A, FLNA, EML2, ZNF124, MACROD1, RPS6KA2, ADPRM, LRP1, KLF7, DDB2, RHOT1, UBE2W, ARSG, NACAD, ZNF277, JUN, NIBAN1, MMD, PHF20, RGS17,
ERO1B, ZNF467, ZFAND1, MYT1, GAB4, ST3GAL1, NAB2, HMGCL, EDIL3, ZNF449, CKS2, CHD2, PMAIP1, CCDC112, MAFB, KIF17, GPR63, WIPI1, RGL2, KIZ, PPP1R15A, EBF4, ERN1, ANKRD1, RSRP1,
ZSCAN18, SPAG7, ASS1, YPEL5, ANKRD12, PATJ, HES1, ADGRB3, DALRD3, AMOTL2, DENND2A, TNFSF9, KLHL24, HCFC2, ARRDC3, ERC2, LRIG2, ZNF136, TCF24, ABCA8, MSMO1, OTUD1, DUSP1, PHF21B, COMMD7,
CDYL2, SPSB3, PRKN, ZBTB8A, RASA4, TRPT1, EZH1, RBM11, KIAA0408, FAM184A, THBS3, SNX5, ITGA9, PCOLCE, HSD17B8, LAMB2, KDM7A, MTCL3, ATF3, ADAMTS10, WTIP, TAF1A, GKAP1

Gene set: PMC9361522-13059 2022 2732 MOESM4 ESM.xlsx-Up-regulated genes-GeneName
Study: PMC9361522
